Compound: WAY-625828
Species: Homo sapiens
Database: Probes & Drugs

Targets (6):
- AMPC: biochemical pActivity 4.25
- KDM4E (lysine demethylase 4E): biochemical pActivity 4.4
- HSD17B10 (hydroxysteroid 17-beta dehydrogenase 10): biochemical pActivity 4.45
- ALDH1A1 (aldehyde dehydrogenase 1 family member A1): biochemical pActivity 4.4
- LMNA (lamin A/C): biochemical pActivity 4.7
- HTT (huntingtin): biochemical pActivity 4.75
